# capsaicin

Organism: Mus musculus
Source: DrugCentral

Targets (4):
- Trpm8 (transient receptor potential cation channel, subfamily M, member 8): pIC50 4.55; ion channel
- Kcna1 (potassium voltage-gated channel, shaker-related subfamily, member 1): blocker; pIC50 4.5; ion channel
- Kcna7 (potassium voltage-gated channel, shaker-related subfamily, member 7): blocker; pIC50 4.6; ion channel
- Trpv1 (transient receptor potential cation channel, subfamily V, member 1): activator; pEC50 8; ion channel
